Organism: Gallus gallus
Source: Gene Ontology annotations
Aspect: molecular function
Evidence codes: IBA biological aspect of ancestor; IEA electronic annotation

Genes annotated directly (1):
- SLC13A2 (solute carrier family 13 member 2): enables, IBA; IEA

GO term: fumarate transmembrane transporter activity
Enables the transfer of fumarate from one side of a membrane to the other. Fumarate is a key intermediate in metabolism and is formed in the TCA cycle from succinate and converted into malate.
Identifier: GO:0015138
Parent terms: is a C4-dicarboxylate transmembrane transporter activity
